Arachnodactyly
Homo sapiens, Rat Genome Database disease ontology annotations

An abnormal bone development that is characterized by extra long and slender hands and fingers, such that the clenched thumb extends beyond the ulnar side of the hand. Arachnodactyly can include feet and toes. Arachnodactyly has been associated with several gene mutations and syndromes.

Identifier: DOID:9005367
Synonyms: Arachnodactylies
Parent terms: is a Congenital Limb Deformities
Child terms with annotated genes: congenital contractural arachnodactyly (3); Van den Ende-Gupta syndrome (1); Marden-Walker Syndrome (1); BOUDIN-MORTIER SYNDROME (1); Shprintzen-Goldberg Craniosynostosis (4)
Evidence codes: EXP inferred from experiment; IAGP association of genotype and phenotype

Genes annotated directly (30):
- ASXL3 (ASXL transcriptional regulator 3): IAGP from ClinVar PMID:25741868
- CEP63 (centrosomal protein 63): IAGP from ClinVar; IAGP from ClinVar PMID:21983783
- COL4A1 (collagen type IV alpha 1 chain): IAGP from ClinVar PMID:19344236; IAGP from ClinVar PMID:3691802
- COL5A1 (collagen type V alpha 1 chain): IAGP from ClinVar PMID:25741868
- COMMD8 (COMM domain containing 8): IAGP from ClinVar PMID:25741868
- EFEMP1 (EGF-like fibulin extracellular matrix protein 1): IAGP from ClinVar PMID:25741868
- FBN1 (fibrillin 1): EXP from CTD PMID:22772368; IAGP from ClinVar; IAGP from ClinVar PMID:10090557; 13 more
- FBN2 (fibrillin 2): IAGP from ClinVar PMID:17576681; IAGP from ClinVar PMID:25741868; IAGP from ClinVar PMID:28492532
- FZD4 (frizzled class receptor 4): EXP from CTD PMID:17103440
- GABRB2 (gamma-aminobutyric acid type A receptor subunit beta2): IAGP from ClinVar PMID:25741868
- ILDR1 (immunoglobulin like domain containing receptor 1): IAGP from ClinVar PMID:24033266
- KAT6B (lysine acetyltransferase 6B): IAGP from ClinVar PMID:25741868
- KMT2D (lysine methyltransferase 2D): IAGP from ClinVar PMID:28492532
- LRP2 (LDL receptor related protein 2): IAGP from ClinVar PMID:25158045
- NOG (noggin): IAGP from ClinVar PMID:16532400
- NR2F1 (nuclear receptor subfamily 2 group F member 1): IAGP from ClinVar PMID:28492532
- NSDHL (NAD(P) dependent 3-beta-hydroxysteroid dehydrogenase NSDHL): IAGP from ClinVar PMID:25741868
- OGT (O-linked N-acetylglucosamine (GlcNAc) transferase): IAGP from ClinVar PMID:25741868
- PIEZO2 (piezo type mechanosensitive ion channel component 2): IAGP from ClinVar PMID:24726473
- PLOD1 (procollagen-lysine,2-oxoglutarate 5-dioxygenase 1): IAGP from ClinVar PMID:10874315
- POR (cytochrome p450 oxidoreductase): IAGP from ClinVar PMID:25741868
- SAMD9 (sterile alpha motif domain containing 9): IAGP from ClinVar PMID:28492532
- SOS1 (SOS Ras/Rac guanine nucleotide exchange factor 1): IAGP from ClinVar PMID:17143285
- SYT1 (synaptotagmin 1): IAGP from ClinVar PMID:25741868
- TGFBR1 (transforming growth factor beta receptor 1): IAGP from ClinVar PMID:16596670
- TGFBR2 (transforming growth factor beta receptor 2): IAGP from ClinVar PMID:17576681; IAGP from ClinVar PMID:25741868
- TRPV4 (transient receptor potential cation channel subfamily V member 4): IAGP from ClinVar PMID:15152081
- VPS13B (vacuolar protein sorting 13 homolog B): IAGP from ClinVar PMID:25741868
- WDR45 (WD repeat domain 45): IAGP from ClinVar PMID:23176820
- WWC3 (WWC family member 3): IAGP from ClinVar PMID:25741868

Genes annotated directly: IAGP from ClinVar (6):
STAG2, SNRNP200, GJC2, KAT6A, GRIN2A, KMT5B

Further genes annotated to more specific terms (7):
KIFBP LOC126807501 LOC130003959 NEK9 NPR3 SCARF2 SKI
